Gene set: chloramine-T
Species: Homo sapiens
Database: Harmonizome dataset CTD Gene-Chemical Interactions
Link: http://ctdbase.org/detail.go?type=chem&acc=C016300
Set type: chemical
Association: gene-chemical associations by manual literature curation
Measurement: association by literature curation

Genes (8):
CD86 GPX1 KCNH2 MSRA NRGN PRDX1 SELP SOD2
